Hepatitis C virus genotype 5 E2 protein
Homo sapiens, Enrichr library Virus-Host PPI P-HIPSTer 2020

Set type: human proteins that interact, or are predicted to interact, with a virus or viral protein
Resource: http://phipster.org/

Genes (26):
ATM, BAG3, BRCA1, CD8A, CTLA4, ESR1, FN1, GRB2, IGSF9, LILRB1, MDM2, RB1, RBL1, RBL2, SFN, SRC, STAT1, STAT3, TRGV3, VCAM1, YWHAB, YWHAE, YWHAG, YWHAH, YWHAQ,
YWHAZ
